Compounds and their targets, DrugCentral
Organism: Pseudomonas putida (strain KT2440)

chloramphenicol: Probable HTH-type transcriptional regulator TtgR (ttgR; pKd 4.88; unclassified)
